Disease: developmental and epileptic encephalopathy 90
Species: Rattus norvegicus
Database: Alliance of Genome Resources disease annotations
Description: A developmental and epileptic encephalopathy characterized by onset of refractory seizures in the first days or months of life that has material basis in hemizygous or heterozygous mutation in the FGF13 gene on chromosome Xq26.
Identifier: DOID:0070381
Synonyms: DEE90
Parent terms: is a early infantile epileptic encephalopathy; is a X-linked monogenic disease; is a developmental and epileptic encephalopathy
Evidence codes: IEA electronic annotation

Associated genes (1):
- Fgf13 (fibroblast growth factor 13): implicated via orthology, IEA based on FGF13 (Hsa)
